Organism: Homo sapiens
Source: Orphanet rare diseases and associated genes

Associated genes (1):
- KMT5B (lysine methyltransferase 5B): disease-causing germline mutation(s), PMID:28191889 PMID:38571636 PMID:36897941

Disease: Intellectual disability-hypotonia-facial dysmorphism-macrocephaly syndrome
Identifier: ORPHA:684226
Parent terms: is a Multiple congenital anomalies/dysmorphic syndrome-intellectual disability; is a Genetic multiple congenital anomalies/dysmorphic syndrome-intellectual disability
